GO0010659 cardiac muscle cell apoptotic process
Rattus norvegicus, miEAA, miRWalk GO mature

microRNAs (1):
rno-miR-290
